Cell type: Cardiac stem cell, Peripheral blood
Species: Homo sapiens
Database: CellMarker 2.0
Papers: NFATc1+CD31+CD45- circulating multipotent stem cells derived from human endocardium and their therapeutic potential. Biomaterials 2019 (PMID 31865194)
Tissue: Peripheral blood
Condition: normal

Marker genes (3):
- CASP3 (caspase 3): experiment (PMID 31865194)
- ISL1 (ISL LIM homeobox 1): experiment (PMID 31865194)
- KIT (KIT proto-oncogene, receptor tyrosine kinase): experiment (PMID 31865194)
